Thoracic thymus_CT1_mast cell
Homo sapiens, Harmonizome dataset HuBMAP ASCT+B Annotations

Link: http://purl.obolibrary.org/obo/CL_0000097
Set type: cell type
Association: gene-cell type associations from curated genetic association studies
Measurement: association by various assays and literature curation

Genes (10):
CPA3, GATA2, HDC, HPGDS, IL33R, LMO4, PLIN2, TNFSF10, TPSAB1, TPSB2
